Organism: Danio rerio
Source: Alliance of Genome Resources disease annotations
Evidence codes: IEA electronic annotation

Associated genes (5):
- itga2.2 (integrin subunit alpha 2, tandem duplicate 2): implicated via orthology, IEA based on ITGA2 (Hsa)
- itga2.3 (integrin, alpha 2 (CD49B, alpha 2 subunit of VLA-2 receptor), tandem duplicate 3): implicated via orthology, IEA based on ITGA2 (Hsa)
- itga2b (integrin subunit alpha 2b): implicated via orthology, IEA based on ITGA2B (Hsa)
- itgb3a (integrin subunit beta 3a): implicated via orthology, IEA based on ITGB3 (Hsa)
- itgb3b (integrin subunit beta 3b): implicated via orthology, IEA based on ITGB3 (Hsa)

Disease: thrombocytopenia due to platelet alloimmunization
Identifier: DOID:1587
Synonyms: auto-immune thrombocytopenia; immune thrombocytopenia; thrombocytopenia due to immune destruction
Parent terms: is a thrombocytopenia
